Organism: Homo sapiens
Source: miEAA, miRWalk GO mature

microRNAs (37):
- hsa-miR-29b-3p
- hsa-miR-124-3p
- hsa-let-7f-5p
- hsa-let-7b-5p
- hsa-miR-10b-5p
- hsa-miR-10a-5p
- hsa-miR-132-3p
- hsa-miR-331-3p
- hsa-miR-130b-3p
- hsa-miR-141-3p
- hsa-miR-26b-5p
- hsa-miR-335-5p
- hsa-miR-218-5p
- hsa-miR-92a-3p
- hsa-miR-103a-3p
- hsa-miR-151a-5p
- hsa-miR-615-3p
- hsa-miR-125a-5p
- hsa-miR-186-5p
- hsa-miR-149-5p
- hsa-miR-210-3p
- hsa-miR-19b-3p
- hsa-miR-99b-5p
- hsa-miR-1-3p
- hsa-miR-16-5p
- hsa-miR-423-5p
- hsa-miR-625-5p
- hsa-miR-22-3p
- hsa-miR-7-5p
- hsa-miR-1296-5p
- hsa-miR-200a-3p
- hsa-let-7c-5p
- hsa-miR-133a-3p
- hsa-miR-27a-3p
- hsa-let-7a-5p
- hsa-miR-21-5p
- hsa-miR-223-3p

microRNA set: GO0071837 hmg box domain binding
